prostaglandin-D synthase activity (GO:0004667)
Rattus norvegicus, miEAA, GO Annotations indirect mature

microRNAs (1):
- rno-miR-290
